# gyrus

Organism: Homo sapiens
Source: Harmonizome dataset GeneRIF Biological Term Annotations
Set type: biological term
Association: gene-biological term associations from literature-supported statements describing functions of genes
Measurement: association by literature curation

Genes (62):
ACE, ADRA2B, ANKK1, APOE, APP, BDNF, CAMK2A, CCKBR, CDKN1A, CNR1, CNTF, CREM, CST3, DAO, DAOA, DGCR8, DISC1, DPYSL3, DRD2, DRD4, DTNBP1, ERCC1, FKBP5, FOXG1, FOXP2,
GABBR1, GABBR2, GAD1, GAD2, GDNF, GRIN2B, GRIN3B, GRM2, GSK3B, HTR2A, HTT, MAOA, MAPK7, MAPT, MCM5, NES, NFKB1, NR3C1, NRG1, PDYN, PPP1R1B, PRRT2, PTGES3, RELN, SLC17A6,
SLC1A2, SLC1A3, SLC29A1, SLC30A4, SLC30A6, SLC6A15, SNCA, SSTR2, STX1A, SYP, TUBB4B, VSNL1
